Relations of Homo sapiens PIP5KL1 in curated interaction databases, through Pathway Commons

PIP5KL1 interacts with ABCF3 (BioGRID) [PMID 33961781]; HSPA9 (IntAct/BioGRID) [PMID 30021884]; PIP5K1A (BioGRID/HPRD) [PMID 14701839]; PIP5K1B (BioGRID/HPRD) [PMID 14701839]; PIP5K1C (BioGRID) [PMID 14701839].